# cyclic nucleotide catabolic process

Organism: Danio rerio
Source: Gene Ontology annotations
Aspect: biological process
Evidence codes: IEA electronic annotation

The chemical reactions and pathways resulting in the breakdown of a cyclic nucleotide, a nucleotide in which the phosphate group is in diester linkage to two positions on the sugar residue.

Genes annotated directly (1):
- cnp (2',3'-cyclic nucleotide 3' phosphodiesterase): involved in, IEA

Further genes annotated to more specific terms (5):
- pde4a (phosphodiesterase 4A, cAMP-specific)
- pde4bb (phosphodiesterase 4B, cAMP-specific b)
- pde8b (phosphodiesterase 8B)
- pde9ac (phosphodiesterase 9ac)
- si:dkey-219c10.4 (si:dkey-219c10.4)

Identifier: GO:0009214
Synonyms: cyclic nucleotide breakdown; cyclic nucleotide catabolism; cyclic nucleotide degradation
Parent terms: is a nucleotide catabolic process; is a cyclic nucleotide metabolic process
Child terms with annotated genes: cAMP catabolic process (3); cGMP catabolic process (2)
